Organism: Rattus norvegicus
Source: Gene Ontology annotations
Aspect: biological process
Further genes annotated only to more specific terms: 2087
Evidence codes: IEA electronic annotation

Genes annotated directly: involved in, IEA (6):
Bmp6, Erbb4, Htr6, Prkd1, Prkd2, Rims1

GO term: positive regulation of signaling
Any process that activates, maintains or increases the frequency, rate or extent of a signaling process.
Identifier: GO:0023056
Synonyms: positive regulation of signalling process
Parent terms: is a regulation of signaling; is a positive regulation of biological process
Regulates: positively regulates signaling
Child terms with annotated genes: positive regulation of receptor recycling (17); positive regulation of signal transduction (1777); positive regulation of hormone secretion (202); positive regulation of synaptic transmission (294); positive regulation of Wnt protein secretion (4)
